Curated Gene Ontology annotations of one organism
Evidence codes: IPI physical interaction; ISS sequence or structural similarity

negative stranded viral RNA replication (biological process, GO:0039689)
- L (RNA-directed RNA polymerase L): involved in, ISS

negative stranded viral RNA transcription (biological process, GO:0039697)
- L: involved in, ISS

GTPase activity (molecular function, GO:0003924)
- L: enables, ISS

protein binding (molecular function, GO:0005515)
- VP40 (Matrix protein VP40): enables, IPI with UniProtKB:Q96J02 PMID:37100772

host cell cytoplasm (cellular component, GO:0030430)
- VP35 (Polymerase cofactor VP35): located in, ISS

host cell endomembrane system (cellular component, GO:0033645)
- VP40: located in, ISS

host cell late endosome membrane (cellular component, GO:0044185)
- VP40: located in, ISS

host cell plasma membrane (cellular component, GO:0020002)
- GP (Envelope glycoprotein): located in, ISS
- VP40: located in, ISS

virion membrane (cellular component, GO:0055036)
- GP: located in, ISS
- VP40: located in, ISS

Organism: Lake Victoria marburgvirus - Popp
